ZNF333 (zinc finger protein 333)
Homo sapiens, ChEA3 tissue library, urinary

Content: genes co-expressed with the factor in samples of this tissue

Co-expressed genes (300):
GSTO2 HLA-DQA1 GDPGP1 PGBD4 ERVW-1 SHISA9 ZNF652 MTRFR INTU RHD CCDC125 SLC22A25 ALG11 EFCAB3 IGFL4 FRK NOPCHAP1 STK31 ZC3H11D SCART1 CCDC169 KYNU ASTN2 FAM228B LCLAT1
RP11-124L9.2 ACSF3 PCDHB1 CYB5R4 ZNF670-ZNF695 CFAP69 KIAA1328 ALPK1 INO80C GPR35 ZNF562 FGF13 GADL1 TPH2 EFHC1 MTHFD2P1 ZNF471 FAM110D AKR1B15 POU5F2 PRDM7 DDHD1 ZNF284 AL023806.1 UNC80
CCDC90B SZT2 C4BPB RP1-76C18.1 CCDC122 TTC39C CDKL1 NXNL2 ADAM32 ANKRD20A19P B4GALNT2 CAPS2 CCDC144A MYLK3 ZDHHC15 FAM241A NEGR1 SPTLC3 RNASEH2B RPAP2 EFR3B SHC4 STK33 ZNF429 CCDC30
FBXO15 RP11-47I22.4 SLFN12L ZNF493 TTC7B AC073333.1 SPATA6L AP002962.1 ATP9B WTIP RASEF CTD-2554C21.2 RP11-455G16.1 MIR9-1HG ZSCAN30 ZNF611 CYB5R5 RDH16 TEX9 KCNV1 ATXN3 APOL4 TIGD1 PPIL6 KPNA5
LCN15 ST8SIA1 CNDP1 AL136097.1 AC008072.1 TPRXL TCAF2 C12orf76 LRRC37A PGBD2 KIAA2012 RP11-1023L17.2 ZNF480 GALR1 HNRNPA1P54 ADAMTSL3 TTC34 C12orf60 KLRD1 DCUN1D3 ZNF285 MMACHC TRAPPC3L TMC2 ZNF519
ABC7-42418200C9.1 BCDIN3D ZNF66 GPATCH2 FSIP2 EPPIN BCAS3 WDPCP DYNAP ZNF37A OLA1P3 EFCAB5 SRD5A1 INTS6 NFX1 SFI1 SULT1B1 SCUBE1 RP11-484L7.2 RP11-93O17.2 MIPOL1 HMGN1P14 RPL3L RP11-749H20.3 CYP3A5
ZNF37BP ZNF688 EFCAB6 ADGB ZNF200 PPIAL4G HLA-L PATE4 ZNF780A LMO3 IQCF3 AC009060.1 SERAC1 POTEC RP11-124L9.1 NEDD4 LIMD1 CTD-2311M21.2 TECRL ZNF736 RPGRIP1 RP11-43P5.1 ODF2L CLN5 SRGAP2B
ACOT11 ZNF280D SFT2D2 RP11-823P9.3 RP11-1023L17.1 CYP46A1 CECR7 TMEM212 ABCC9 ARHGEF9 POLR2J2 CPEB1 CRB1 TRIM38 CRACR2A RP11-216M21.1 CELF4 L3MBTL1 TMEM182 POC1B CSPG4P12 CTCFL EMP2 RP11-536C10.3 MYORG
PPP5D1P LINC02898 REL PUS7L GPR85 CMSS1 SLC30A7 AMN1 KCNB1 STK3 KCNE4 USP6 KLF8 CDKL5 RP11-350G24.2 ZNF470 RP11-308D16.2 TEX35 DLEU1 DELEC1 PPM1N ZNF571 AICDA WFDC1 PCDHA4
RNASEL RPS3AP46 PARP15 PTGIR FAM76A SULT1A1 SLC25A48 RP11-10O17.1 ERCC4 ASB3 ZNF585A SPATA31G1 PDE6A OPRK1 PEAK1 CSMD3 CCDC83 BROX ACSBG1 TPM3P9 HTN1 HTRA4 ABCA9 FNTA UTS2B
B3GAT1 SLX4IP ARHGAP15 NPAP1 CFLAR RP11-453N18.1 NAV3 POFUT3 TRIM56 GPLD1 CHRM5 SPDYE10 ZNF788P CCDC144NL LINC00680 NIFKP4 GCSAML HTN3 TBR1 WHAMMP3 RP5-1063M23.3 KRABD5 CCR4 TBC1D29P ZNF667
ALG9 ZNF578 ASB4 CSTPP1 NWD1 C8orf34 CFAP92 LTO1 FAM47E RP11-169L17.3 ZNF506 VNN3P SLC22A20P ANKMY1 GTF2IP7 ATP10B CTC-479C5.12 ZNF426 RP11-646I6.3 ZSWIM1 DCLRE1C TOX4 CDH8 ZNF100 MYOG
